Organism: Homo sapiens
Source: Harmonizome dataset DisGeNET Gene-Disease Associations
Set type: disease
Association: gene-disease associations curated from genetic association studies
Measurement: genetic association by data aggregation from genome-wide association and other genetic association studies

Genes (22):
- AGRP (agouti related neuropeptide)
- ARTN (artemin)
- CD14 (CD14 molecule)
- CD163 (CD163 molecule)
- CD274 (CD274 molecule)
- CD40 (CD40 molecule)
- CXCL10 (C-X-C motif chemokine ligand 10)
- CXCL13 (C-X-C motif chemokine ligand 13)
- FOXP3 (forkhead box P3)
- IL10 (interleukin 10)
- IL17A (interleukin 17A)
- IL2 (interleukin 2)
- IL2RA (interleukin 2 receptor subunit alpha)
- IL6 (interleukin 6)
- IL7 (interleukin 7)
- IL7R (interleukin 7 receptor)
- ISG20 (interferon stimulated exonuclease gene 20)
- LBP (lipopolysaccharide binding protein)
- PDCD1LG2 (programmed cell death 1 ligand 2)
- RTEL1 (regulator of telomere elongation helicase 1)
- TNF (tumor necrosis factor)
- TNFRSF9 (TNF receptor superfamily member 9)

Gene list: Systemic Immune Activation
Link: https://www.disgenet.org/browser/0/1/0/C4049273
